capsular epithelium
Homo sapiens, Harmonizome dataset TISSUES Text-mining Tissue Protein Expression Evidence Scores

The outer, or parietal, layer of the renal glomerular capsule, composed of simple squamous epithelium, and separated from the inner, or visceral, layer by the capsular space. (BRENDA Tissue and Enzyme Source Ontology, BTO_0002296)

Set type: tissue
Association: protein-tissue associations from automated text-mining of biomedical literature
Measurement: association by text-mining

Genes (404):
NPHS1 NPHS2 SYNPO CD2AP ACTN4 KIRREL1 WT1 TRPC6 PTPRO ALB PLA2R1 MPV17 LRP2 PTPRU PODXL TJP1 LMX1B ILK PLCE1 SMPDL3B RARA CR1 INF2 MYH9 APOL1
VEGFA CMIP FN1 DDN COL4A3 ACE KIRREL2 TGFB1 TNS2 CCN2 MYO1E MTOR PDPN PLEKHH2 PAX2 NR3C2 COL4A4 MME RAC1 EZR RAC3 GLA GLCCI1 COL4A5 ATP6AP2
DAG1 FYN AKT1 REN THY1 NES WTIP KIRREL3 ENPEP STOM FLT1 SDK1 CLIC5 NOX4 BMP7 NCK1 AGT IGSF5 ANGPT1 LAMA5 CASP3 CCNI SMAD2 CD79A CRIM1
VDR SRC CLEC1B IQGAP1 UBC DECR1 FCGRT CTSL PLA2G1B WDR37 RPS27A TRPC5 CCL2 ANXA7 CD151 COQ6 SEMA3A ITGA3 UBB PDSS2 CABIN1 CUBN S100A4 CDC42 AGER
PCNA LAMB2 RALGPS1 CLDN1 NRP1 CLDN7 OLFML2A TLE4 VCL SDC4 MAFB MAGI2 TMEM60 INS COQ8B ZHX1 FTH1 EDA CTTN HBEGF NOTCH1 FRAS1 ANGPTL3 SGK1 ACE2
WDR83 BASP1 ANGPTL4 HIKESHI PARVA ARGLU1 FTL CDK5 TCF21 CD24 NOTCH2NLA DICER1 NOTCH2 SMAD7 CNDP1 CD68 RBPJ SNRPB2 DES PLXNA1 ARHGDIA MAGI1 EHD3 SIRT1 AGTR1
MAPK1 CDKN1B ZHX3 DGKE MAF1 MMP9 COL22A1 TTC21B HLA-DQA2 TRPC1 HLA-DQA1 EGLN3 SIX2 HPSE CDKN1C DDIT3 FMN1 CFL1 BAX PPARG SOD2 AMN FOXC1 SALL1 IL36A
SMAD3 DNM2 DDR1 NHERF2 SPP1 TINAG JAG1 KANK2 ARL4C AKR1B1 CCR2 NLRP3 PIK3C3 SERPINE1 GABRR2 SQOR NFAT5 RCC1 SDK2 HBA1 ZEB2 GPR137B NPPA SH2D4A SMURF1
MPPED2 KCNMA1 HBA2 SOSTDC1 UBE2J1 DNTT SH2D5 PAXIP1 AKAP6 CD80 FBXL20 TRPC3 NID1 KCTD7 NOX1 TFCP2L1 VMAC MECOM ACTB SPSB4 GNE BDKRB2 TNF TRPM6 PXN
KLF10 MMP2 SV2B ANGPT2 SYNJ1 ACTG1 TGFBR1 MSN CTXN1 RAB3A PPP1R8 MIR190A RELA PTGS2 BGN CARD17P STK25 DPP4 CD44 C2 STXBP4 PLAU MYO1C RDX CD74
GC UBE2Q2 CD55 CXCL16 FOXC2 TFDP2 CCND1 FOXD2 NR1H4 SMAD6 STAT3 ARHGAP24 MYOC ZNF354B GLB1 CYBA KCNA7 SEPTIN7 CASK HSPB1 SYT17 SOX12 EDNRA APOL2 FREM3
THBS1 PARD6A WDR72 PDGFB CFH MIRLET7A3 LAMP2 KIF23 SH3GL3 VASH1 CXCL10 GFAP TAGLN CTNND1 PROM1 LIMS2 HSP90B1 SH3GL2 MMP12 LIMS3 EDN1 LGALS14 CDH1 DUOX2 DUOX1
CST3 ADAM10 CXCL12 CD34 PTPN12 TNFRSF12A INSR HMOX1 FAT1 CDK12 NOSTRIN NMT1 HOXD11 NTRK3 GDNF EIF2AK3 PTPN14 KNG1 COQ7 LRRC7 TWSG1 HSPA4L CAT TRPM7 SREBF2
OSGEP EHD4 OSR1 TXNIP CFHR5 SULF1 INSIG1 AQP1 DCN RBBP7 TRPC4 SYNPO2 EFNB1 GJA1 EVL AMOTL1 CD59 VEGFC TNS3 NOS3 EPOR ICAM1 AMPD2 YWHAB CLDN16
HIF1AN MN1 ROCK1P1 ADAMTS13 COQ2 F8A1 F8A2 SCEL OLFM1 MAPK14 PGC ITGA1 MAP4 VHL PTPN1 FREM2 BECN1 SMARCAL1 PODN INPPL1 SMARCD3 SLC6A13 BCAS3 TIPE2 EPAS1
HSPA5 CMA1 ARPP21 TNS4 VANGL2 BCL2 FGF2 SALL2 PTPN11 NLRP12 DDX1 GPC5 PARVB AQP2 HAT1 CLINT1 F8 PTGER1 MIR217 VWF DKK1 RNASEH2A IL1B PDGFD ROCK1
ACTR3 LCN2 PIP5K1B CUX1
